# NONHSAG050556

Organism: Homo sapiens
Source: miEAA, NPInter mature

microRNAs (4):
hsa-miR-143-3p hsa-miR-330-3p hsa-miR-4770 hsa-miR-6088
